Organism: Bos taurus
Source: Gene Ontology annotations
Aspect: cellular component
Evidence codes: IBA biological aspect of ancestor; IEA electronic annotation

Genes annotated directly (3):
- GLE1 (GLE1 RNA export mediator): part of, IBA
- RANBP2 (RAN binding protein 2): part of, IEA
- NUP98 (nucleoporin 98 and 96 precursor): part of, IBA

GO term: nuclear pore cytoplasmic filaments
Filamentous extensions on cytoplasmic face of the nuclear pore complex (NPC). In S. cerevisiae, Nup159p, Nup82p, and Nup42p contribute to the cytoplasmic filaments. In vertebrates, Nup358 is a major component.
Identifier: GO:0044614
Synonyms: cytoplasmic fibers of the NPC; cytoplasmic fibers of the nuclear pore complex
Parent terms: is a nuclear protein-containing complex; part of nuclear pore
